# anterior/posterior axon guidance (GO:0033564)

Organism: Homo sapiens
Source: miEAA, GO Annotations indirect mature

microRNAs (80):
hsa-miR-4779, hsa-miR-329-3p, hsa-miR-4269, hsa-miR-3190-5p, hsa-miR-6756-5p, hsa-miR-765, hsa-miR-6851-5p, hsa-miR-5582-5p, hsa-miR-193b-3p, hsa-miR-6077, hsa-miR-1271-3p, hsa-miR-483-3p, hsa-miR-6768-5p, hsa-miR-6763-5p, hsa-miR-4271, hsa-miR-6751-5p, hsa-miR-608, hsa-miR-6780b-5p, hsa-miR-637, hsa-miR-4262, hsa-miR-181b-5p, hsa-miR-4646-5p, hsa-miR-550a-3-5p, hsa-miR-450a-2-3p, hsa-miR-4695-5p,
hsa-miR-181a-5p, hsa-miR-6514-3p, hsa-miR-4784, hsa-miR-6803-5p, hsa-miR-2110, hsa-miR-622, hsa-miR-8089, hsa-miR-6766-5p, hsa-miR-4435, hsa-miR-214-5p, hsa-miR-6794-3p, hsa-miR-432-5p, hsa-miR-4666a-5p, hsa-miR-7155-5p, hsa-miR-92a-1-5p, hsa-miR-181d-5p, hsa-miR-6842-5p, hsa-miR-6769b-5p, hsa-miR-7110-5p, hsa-miR-181c-5p, hsa-miR-6857-5p, hsa-miR-1262, hsa-miR-3150b-3p, hsa-miR-8485, hsa-miR-6895-3p,
hsa-miR-6835-5p, hsa-miR-4701-3p, hsa-miR-6715b-5p, hsa-miR-6845-3p, hsa-miR-8073, hsa-miR-6736-5p, hsa-miR-4651, hsa-miR-4279, hsa-miR-92b-3p, hsa-miR-6810-5p, hsa-miR-221-5p, hsa-miR-4667-5p, hsa-miR-362-3p, hsa-miR-6752-5p, hsa-miR-124-3p, hsa-miR-8064, hsa-miR-218-5p, hsa-miR-6811-3p, hsa-miR-4781-5p, hsa-miR-3941, hsa-miR-603, hsa-miR-3150a-3p, hsa-miR-4725-3p, hsa-miR-3689d, hsa-miR-4700-5p,
hsa-miR-320a-3p, hsa-miR-550a-5p, hsa-miR-4266, hsa-miR-6748-5p, hsa-miR-6769a-5p
